detection of chemical stimulus involved in sensory perception of smell
Macaca mulatta, Gene Ontology annotations

The series of events involved in the perception of smell in which an olfactory chemical stimulus is received and converted into a molecular signal.

Identifier: GO:0050911
Synonyms: perception of smell, detection of chemical stimulus; perception of smell, sensory detection of chemical stimulus; perception of smell, sensory transduction of chemical stimulus; sensory detection of chemical stimulus during perception of smell; sensory detection of scent; sensory detection of smell
Parent terms: is a detection of chemical stimulus involved in sensory perception; part of sensory perception of smell
Aspect: biological process
Evidence codes: IBA biological aspect of ancestor; IEA electronic annotation

Genes annotated directly (3):
- LOC721403: involved in, IBA; IEA
- OR2H2 (olfactory receptor family 2 subfamily H member 2): involved in, IBA; IEA
- OR4E2 (olfactory receptor family 4 subfamily E member 2): involved in, IBA; IEA

Genes annotated directly: involved in, IEA (147):
- A0A1D5Q289
- A0A1D5QEI1
- A0A5F7Z9C8
- A0A5F7ZIE0
- A0A5F7ZIF0
- A0A5F7ZTW3
- A0A5F7ZXW8
- A0A5F8A3M1
- A0A5F8AEG2
- A0A5F8AKY3
- A0A5F8ALS8
- F6SJW8
- F7FTR7
- F7GI60
- LOC100425229 (olfactory receptor 6C75)
- LOC100425791 (olfactory receptor 4A5-like)
- LOC100425929
- LOC100426495 (olfactory receptor 52L1-like)
- LOC100426844
- LOC100427103 (olfactory receptor 8U8)
- LOC100429465
- LOC100430927 (olfactory receptor 5K2)
- LOC106992372 (olfactory receptor 52D1-like)
- LOC106992789
- LOC106993230 (olfactory receptor 4D10)
- LOC106993236
- LOC106993363 (olfactory receptor 51F1)
- LOC106993371
- LOC106995615 (olfactory receptor 4C13)
- LOC106995866 (olfactory receptor 4C13)
- LOC107000885 (olfactory receptor 6C74)
- LOC114672145 (olfactory receptor 52N2-like)
- LOC114672148 (olfactory receptor 52N5)
- LOC114674081 (olfactory receptor 7A17-like)
- LOC114674105 (olfactory receptor 7A10)
- LOC114674167 (olfactory receptor 7A10-like)
- LOC114679271 (olfactory receptor 4Q2)
- LOC694505 (olfactory receptor 14I1)
- LOC694543
- LOC695014 (olfactory receptor 9G9)
- LOC695321 (olfactory receptor 9A4)
- LOC696485
- LOC697706 (olfactory receptor 5H2)
- LOC698499
- LOC698781 (olfactory receptor 5H1)
- LOC698909 (olfactory receptor 5H14)
- LOC699289
- LOC699564 (olfactory receptor OR9H1)
- LOC699905
- LOC699926 (olfactory receptor 14K1)
- LOC700277 (olfactory receptor 1J1)
- LOC702145
- LOC702940
- LOC703304 (olfactory receptor 9Q2)
- LOC703727
- LOC705325
- LOC705681 (olfactory receptor 1E1)
- LOC706443 (olfactory receptor 6C2)
- LOC706668 (olfactory receptor 2AP1)
- LOC707322
- LOC707611 (olfactory receptor 5F1-like)
- LOC707644 (olfactory receptor 6C1)
- LOC708042
- LOC708343
- LOC708663 (olfactory receptor 14I1-like)
- LOC709025 (olfactory receptor 7D2)
- LOC709157 (olfactory receptor 8S1)
- LOC709264 (olfactory receptor 4A15-like)
- LOC709401
- LOC710167
- LOC713323
- LOC713474 (olfactory receptor 52E4)
- LOC713982
- LOC714875
- LOC715023 (olfactory receptor 6B3)
- LOC715342
- LOC715627
- LOC715628 (olfactory receptor 8B3)
- LOC715653
- LOC715976
- LOC717274 (olfactory receptor 52K1)
- LOC717598 (olfactory receptor 51E1)
- LOC720269
- LOC721435 (olfactory receptor 3A1)
- LOC721445 (olfactory receptor 1E2)
- OR10Q1 (olfactory receptor family 10 subfamily Q member 1)
- OR13A1 (olfactory receptor family 13 subfamily A member 1)
- OR14J1 (olfactory receptor family 14 subfamily J member 1)
- OR1F1 (olfactory receptor, family 1, subfamily F, member 1)
- OR1I1 (olfactory receptor family 1 subfamily I member 1)
- OR1M1 (olfactory receptor family 1 subfamily M member 1)
- OR1Q1 (olfactory receptor family 1 subfamily Q member 1)
- OR1S1 (olfactory receptor, family 1, subfamily S, member 2)
- OR2AT4 (olfactory receptor, family 2, subfamily AT, member 4)
- OR4A47 (olfactory receptor, family 4, subfamily A, member 47)
- OR4D11 (olfactory receptor, family 4, subfamily D, member 11)
- OR4D2 (olfactory receptor family 4 subfamily D member 2)
- OR4D5 (olfactory receptor family 4 subfamily D member 5)
- OR4D6 (olfactory receptor family 4 subfamily D member 6)
- OR4D9 (olfactory receptor 4D9)
- OR4F15 (olfactory receptor, family 4, subfamily F, member 15)
- OR4F6 (olfactory receptor, family 4, subfamily F, member 6)
- OR4K1 (olfactory receptor, family 4, subfamily K, member 1)
- OR4K13 (olfactory receptor family 4 subfamily K member 13)
- OR4K17 (olfactory receptor, family 4, subfamily K, member 17)
- OR4K2 (olfactory receptor, family 4, subfamily K, member 2)
- OR4K5 (olfactory receptor, family 4, subfamily K, member 5)
- OR4M1 (olfactory receptor, family 4, subfamily M, member 1)
- OR4N2 (olfactory receptor, family 4, subfamily N, member 2)
- OR4N4 (olfactory receptor, family 4, subfamily N, member 4)
- OR4N5 (olfactory receptor, family 4, subfamily N, member 5)
- OR4Q3 (olfactory receptor family 4 subfamily Q member 3)
- OR4S2 (olfactory receptor 4S2)
- OR51A4 (olfactory receptor, family 51, subfamily A, member 4)
- OR51B5 (olfactory receptor, family 51, subfamily B, member 5)
- OR51E2 (olfactory receptor, family 51, subfamily E, member 2)
- OR51G2 (olfactory receptor family 51 subfamily G member 2)
- OR51M1 (olfactory receptor, family 51, subfamily M, member 1)
- OR51S1 (olfactory receptor family 51 subfamily S member 1)
- OR52I2 (olfactory receptor family 52 subfamily I member 2)
- OR52M1 (olfactory receptor, family 52, subfamily M, member 1)
- OR52N4 (olfactory receptor family 52 subfamily N member 4)
- OR52W1 (olfactory receptor family 52 subfamily W member 1)
- OR5AN1 (olfactory receptor, family 5, subfamily AN, member 1)
- OR5AP2 (olfactory receptor family 5 subfamily AP member 2)
- OR5D14 (olfactory receptor family 5 subfamily D member 14)
- OR5F1 (olfactory receptor, family 5, subfamily F, member 1)
- OR5I1 (olfactory receptor, family 5, subfamily I, member 1)
- OR5K1 (olfactory receptor, family 5, subfamily K, member 1)
- OR5L1 (olfactory receptor, family 5, subfamily L, member 1)
- OR5M9 (olfactory receptor family 5 subfamily M member 9)
- OR6C4 (olfactory receptor, family 6, subfamily C, member 4)
- OR6M1 (olfactory receptor family 6 subfamily M member 1)
- OR6X1 (olfactory receptor family 6 subfamily X member 1)
- OR7C1 (olfactory receptor family 7 subfamily C member 1)
- OR7C2 (olfactory receptor family 7 subfamily C member 2)
- OR7D4 (olfactory receptor, family 7, subfamily D, member 4)
- OR7E24 (olfactory receptor, family 7, subfamily E, member 24)
- OR8B4 (olfactory receptor family 8 subfamily B member 4)
- OR8B8 (olfactory receptor 8B8)
- OR8G5 (olfactory receptor family 8 subfamily G member 5)
- OR8H3 (olfactory receptor, family 8, subfamily H, member 3)
- OR8I2 (olfactory receptor family 8 subfamily I member 2)
- OR8K1 (olfactory receptor family 8 subfamily K member 1)
- OR9I1 (olfactory receptor, family 9, subfamily I, member 1)
- SLC24A4 (solute carrier family 24 member 4)
- ZNF319 (zinc finger protein 319)

Genes annotated directly: involved in, IBA (84):
- A0A1D5Q4A5
- A0A1D5QVG6
- A0A5F7ZG07
- A0A5F8A8T6
- LOC100423708
- LOC100424541 (olfactory receptor 2M4)
- LOC100426243 (olfactory receptor 2S2)
- LOC100428218 (olfactory receptor 2L8)
- LOC100429300
- LOC100429367
- LOC100430416 (olfactory receptor 6K3)
- LOC106992648 (olfactory receptor 10K2)
- LOC106993357
- LOC106995331 (olfactory receptor 2L2)
- LOC106995347 (olfactory receptor 2T27-like)
- LOC106997573
- LOC106997720 (olfactory receptor 2A14)
- LOC106997833 (olfactory receptor 2B6-like)
- LOC106999319
- LOC114677618 (olfactory receptor 2T2)
- LOC694380 (olfactory receptor 2G6)
- LOC695187
- LOC696462 (olfactory receptor 2T1)
- LOC696703
- LOC697422 (olfactory receptor 2L8-like)
- LOC697549 (olfactory receptor 2L5)
- LOC697921 (olfactory receptor 2L13)
- LOC699060 (olfactory receptor 2W3)
- LOC705521
- LOC705993 (olfactory receptor 2M3)
- LOC706213 (olfactory receptor 2T2)
- LOC706331 (olfactory receptor 2T33)
- LOC706439 (olfactory receptor 2L13-like)
- LOC706880
- LOC707004 (olfactory receptor 2T5)
- LOC708317
- LOC708440 (olfactory receptor 13G1)
- LOC708692 (olfactory receptor 10G2)
- LOC709256
- LOC709324 (olfactory receptor 2A1/2A42-like)
- LOC709651 (olfactory receptor 10G8)
- LOC710506 (olfactory receptor 12D1)
- LOC712235
- LOC712843 (olfactory receptor 13C9)
- LOC713108
- LOC715199 (olfactory receptor 10D3)
- LOC716444 (olfactory receptor 13C4)
- LOC716482
- LOC718423 (olfactory receptor 10H3)
- LOC718437 (olfactory receptor 10H5)
- LOC718452 (olfactory receptor 10H1)
- LOC719071
- LOC719179
- LOC719279 (olfactory receptor 10H3-like)
- LOC719896 (olfactory receptor 10R2-like)
- LOC719903
- LOC719922
- LOC719948 (olfactory receptor 6K3-like)
- LOC719964
- LOC719970 (olfactory receptor 6N1-like)
- LOC721914
- LOC722007 (olfactory receptor 2T10-like)
- LOC723064 (olfactory receptor 2L8)
- OR10A4 (olfactory receptor family 10 subfamily A member 4)
- OR10A6 (olfactory receptor, family 10, subfamily A, member 6)
- OR10A7 (olfactory receptor, family 10, subfamily A, member 7)
- OR10G7 (olfactory receptor, family 10, subfamily G, member 7)
- OR10G9 (olfactory receptor, family 10, subfamily G, member 9)
- OR10P1 (olfactory receptor family 10 subfamily P member 1)
- OR12D2 (olfactory receptor, family 12, subfamily D, member 2)
- OR12D3 (olfactory receptor family 12 subfamily D member 3)
- OR13C8 (olfactory receptor family 13 subfamily C member 8)
- OR2A1 (olfactory receptor family 2 subfamily A member 1)
- OR2A2 (olfactory receptor, family 2, subfamily A, member 2)
- OR2A25 (olfactory receptor family 2 subfamily A member 25)
- OR2AG2 (olfactory receptor family 2 subfamily AG member 2)
- OR2B3 (olfactory receptor family 2 subfamily B member 3)
- OR2D3 (olfactory receptor family 2 subfamily D member 3)
- OR2F1 (olfactory receptor, family 2, subfamily F, member 1)
- OR2J3 (olfactory receptor, family 2, subfamily J, member 3)
- OR2W1 (olfactory receptor, family 2, subfamily W, member 1)
- OR2Y1 (olfactory receptor family 2 subfamily Y member 1)
- OR5V1 (olfactory receptor family 5 subfamily V member 1)
- OR6N1 (olfactory receptor, family 6, subfamily N, member 1)
